AC034102.1
Homo sapiens, miEAA, NPInter precursor

microRNAs (7):
- hsa-mir-181c
- hsa-mir-196a-2
- hsa-mir-216b
- hsa-mir-320a
- hsa-mir-448
- hsa-mir-6766
- hsa-mir-6807
